# GRACILE syndrome

Organism: Danio rerio
Source: Alliance of Genome Resources disease annotations
Evidence codes: IEA electronic annotation

A mitochondrial disorder characterized by fetal growth restriction, aminoaciduria, cholestasis, iron overload, lactocidosis, and early death that has material basis in homozygous or compound heterozygous mutation in the BCS1L gene on chromosome 2q35.

Associated genes (1):
- bcs1l (BCS1 ubiquinol-cytochrome c reductase complex chaperone): implicated via orthology, IEA based on BCS1 (Sce), BCS1L (Hsa), Bcs1l (Mmu)

Identifier: DOID:0111455
Synonyms: Fellman disease; Fellman syndrome; Finnish lactic acidosis with hepatic hemosiderosis; Finnish Lethal Neonatal Metabolic Syndrome; FLNMS; growth delay-aminoaciduria-cholestasis-iron overload-lactic acidosis-early death syndrome
Parent terms: is a autosomal recessive disease; is a hemosiderosis; is a cholestasis; is a syndrome; is a lactic acidosis; is a mitochondrial metabolism disease; is a Renal Aminoacidurias; is a Fetal Growth Retardation
